# ribosomal protein import into nucleus

Organism: Canis lupus familiaris
Source: Gene Ontology annotations
Aspect: biological process
Evidence codes: IEA electronic annotation

The directed movement of a ribosomal protein from the cytoplasm into the nucleus, across the nuclear membrane. At least some ribosomal proteins, including rpl12, uses the importin 11 pathway as a major route into the nucleus.

Genes annotated directly (1):
- IPO5 (importin 5): involved in, IEA

Identifier: GO:0006610
Synonyms: ribosomal protein import into cell nucleus; ribosomal protein transport from cytoplasm to nucleus; ribosomal protein-nucleus import
Parent terms: is a protein import into nucleus
